Gene set: Hypergonadotropic ovarian failure familial or sporadic
Species: Homo sapiens
Database: Enrichr library Rare Diseases AutoRIF Gene Lists
Set type: genes associated with a disease
Resource: https://amp.pharm.mssm.edu/geneshot/

Genes (101):
AIP, ALK, ANG, APC, APOE, APP, ARC, ATM, BACE1, BAP1, BCR, BDNF, BRAF, BRCA1, BRCA2, C9orf72, CA1, CASP3, CCM2, CCND1, CD34, CD4, CDC73, CDH1, CDKN1B,
CDKN2A, CHCHD10, CTNNB1, EGFR, ERBB2, FAP, FH, FUS, GAN, GBA1, GFAP, GJB2, GNAS, GRN, HP, HRAS, KIT, KRAS, KY, LRRK2, MAF, MAPT, MARCO, MEN1, MLH1,
MSH2, MSH6, MTOR, MUTYH, MYC, NF1, NF2, NODAL, NRAS, PDGFRA, PGLS, PIK3CA, PINK1, PMS2, POLE, PRKN, PRNP, PSEN1, PSEN2, PTCH1, PTEN, PTGS2, PTH, RAN, RB1,
REN, RET, RHO, RIDA, SDHA, SDHB, SDHD, SMAD4, SNCA, SOD1, SQSTM1, SRI, STAT3, STS, TARDBP, TERT, TG, TGFB1, TNF, TP53, TREM2, TRIO, TSC1, TSC2, VCP,
VHL
